proplastid
Homo sapiens, Harmonizome dataset COMPARTMENTS Text-mining Protein Localization Evidence Scores

The precursor of other plastids. (Gene Ontology, GO_0009537)

Set type: cellular component
Association: protein-cellular component associations from automated text-mining of biomedical literature
Measurement: association by text-mining

Genes (56):
- UNC5CL (unc-5 family C-terminal like)
- SPEG (striated muscle enriched protein kinase)
- NUS1 (NUS1 dehydrodolichyl diphosphate synthase subunit)
- PRPS1L1 (phosphoribosyl pyrophosphate synthetase 1 like 1)
- XDH (xanthine dehydrogenase)
- TPI1 (triosephosphate isomerase 1)
- PAPSS2 (3'-phosphoadenosine 5'-phosphosulfate synthase 2)
- PRPS2 (phosphoribosyl pyrophosphate synthetase 2)
- GOT1L1 (glutamic-oxaloacetic transaminase 1 like 1)
- PRPS1 (phosphoribosyl pyrophosphate synthetase 1)
- MTHFD1 (methylenetetrahydrofolate dehydrogenase, cyclohydrolase and formyltetrahydrofolate synthetase 1)
- PSAT1 (phosphoserine aminotransferase 1)
- ELAC2 (elaC ribonuclease Z 2)
- PPBPP1 (pro-platelet basic protein pseudogene 1)
- MGAM (maltase-glucoamylase)
- TKT (transketolase)
- GGPS1 (geranylgeranyl diphosphate synthase 1)
- BOLL (boule RNA binding protein)
- RPL21 (ribosomal protein L21)
- SLC5A8 (solute carrier family 5 member 8)
- VARS1 (valyl-tRNA synthetase 1)
- PPAT (phosphoribosyl pyrophosphate amidotransferase)
- ATP5F1E (ATP synthase F1 subunit epsilon)
- ASNS (asparagine synthetase (glutamine-hydrolyzing))
- PHGDH (phosphoglycerate dehydrogenase)
- TALDO1 (transaldolase 1)
- PGD (phosphogluconate dehydrogenase)
- DECR1 (2,4-dienoyl-CoA reductase 1)
- ME1 (malic enzyme 1)
- MTERF1 (mitochondrial transcription termination factor 1)
- MPG (N-methylpurine DNA glycosylase)
- FDPS (farnesyl diphosphate synthase)
- SHMT2 (serine hydroxymethyltransferase 2)
- PKLR (pyruvate kinase L/R)
- AGPS (alkylglycerone phosphate synthase)
- PKM (pyruvate kinase M1/2)
- FECH (ferrochelatase)
- G6PD (glucose-6-phosphate dehydrogenase)
- PAPSS1 (3'-phosphoadenosine 5'-phosphosulfate synthase 1)
- GLUL (glutamate-ammonia ligase)
- EMP2 (epithelial membrane protein 2)
- MDH2 (malate dehydrogenase 2)
- RAD21 (RAD21 cohesin complex component)
- MDH1 (malate dehydrogenase 1)
- ENO1 (enolase 1)
- SHMT1 (serine hydroxymethyltransferase 1)
- ALLC (allantoicase)
- PCK2 (phosphoenolpyruvate carboxykinase 2, mitochondrial)
- PCK1 (phosphoenolpyruvate carboxykinase 1)
- GOT1 (glutamic-oxaloacetic transaminase 1)
- GPI (glucose-6-phosphate isomerase)
- YME1L1 (YME1 like 1 ATPase)
- GOT2 (glutamic-oxaloacetic transaminase 2)
- FBP1 (fructose-bisphosphatase 1)
- PFKM (phosphofructokinase, muscle)
- G6PC1 (glucose-6-phosphatase catalytic subunit 1)
